PD230401
Homo sapiens, Probes & Drugs

Targets (6):
- AMPC: biochemical pActivity 5.6
- RORC (RAR related orphan receptor C): biochemical pActivity 5.15
- HTT (huntingtin): biochemical pActivity 7.0
- MEN1 (menin 1): biochemical pActivity 5.05
- KMT2A (lysine methyltransferase 2A): biochemical pActivity 5.05
- MAPT (microtubule associated protein tau): biochemical pActivity 5.25
